Gene list: Mitochondrial fatty acid oxidation disorders
Species: Homo sapiens
Database: Harmonizome dataset WikiPathways Pathways 2024
Link: https://www.wikipathways.org/pathways/WP5123.html
Set type: pathway
Association: protein-pathway associations from curated pathways
Measurement: association by literature curation

Genes (19):
SLC22A5 EHHADH HADHA HADH CPT1A ACADL ACSL3 ACADS ACSF2 PECR SCP2 ACSL4 ECI1 ACSL1 SLC25A20 CPT2 ACADM HADHB ACADVL
